# negative regulation of protein catabolic process

Organism: Caenorhabditis elegans
Source: Gene Ontology annotations
Aspect: biological process
Evidence codes: IGI genetic interaction; IMP mutant phenotype; ISS sequence or structural similarity

Any process that stops, prevents or reduces the frequency, rate or extent of protein catabolic process.

Genes annotated directly (2):
- gei-17 (E3 SUMO-protein ligase gei-17): involved in, IGI with cul-4 (has input polh-1; happens during DNA damage response; happens during WBls:0000003) PMID:19111656; IGI with pcn-1 (has input polh-1; happens during DNA damage response; happens during WBls:0000003) PMID:19111656; IGI with ddb-1 (has input polh-1; happens during DNA damage response; happens during WBls:0000003) PMID:19111656; IGI with cdt-2 (has input polh-1; happens during DNA damage response; happens during WBls:0000003) PMID:19111656; 1 more
- R06F6.8 (Guanine nucleotide exchange factor subunit R06F6.8): involved in, ISS

Further genes annotated to more specific terms (11):
usp-14 daf-2 ctsa-3.1 ubh-4 ctsa-4.1 timp-1 ubxn-1 ctsa-4.2 wdr-20 F59E12.6 cri-2

Identifier: GO:0042177
Synonyms: down regulation of cellular protein breakdown; down regulation of cellular protein catabolic process; down regulation of cellular protein catabolism; down regulation of cellular protein degradation; down regulation of protein catabolic process; down-regulation of cellular protein breakdown
Parent terms: is a negative regulation of catabolic process; is a regulation of protein catabolic process; is a negative regulation of protein metabolic process
Regulates: negatively regulates protein catabolic process
Child terms with annotated genes: negative regulation of membrane protein ectodomain proteolysis (2); negative regulation of proteasomal protein catabolic process (5); negative regulation of chaperone-mediated autophagy (3); negative regulation of ubiquitin-dependent protein catabolic process (4)
